Organism: Homo sapiens
Source: Harmonizome dataset GO Molecular Function Annotations 2023
Set type: molecular function
Association: gene-molecular function associations from curated gene annotations
Measurement: association by literature curation

Genes (10):
PICALM LDLR CLTA LRP1 CEMIP CLTB LMBRD1 SNAP91 TOM1 GPR107

Set: clathrin heavy chain binding
Interacting selectively and non-covalently with a clathrin heavy chain. (Gene Ontology, GO_0032050)
Link: http://amigo.geneontology.org/amigo/term/GO:0032050
